# glycogen phosphorylase activity

Organism: Arabidopsis thaliana
Source: Gene Ontology annotations
Aspect: molecular function
Evidence codes: IBA biological aspect of ancestor; IEA electronic annotation

Catalysis of the reaction: glycogen + phosphate = maltodextrin + alpha-D-glucose 1-phosphate.

Genes annotated directly (2):
- PHS2 (alpha-glucan phosphorylase 2): enables, IEA; IBA
- PHS1: enables, IEA; IBA

Identifier: GO:0008184
Parent terms: is a 1,4-alpha-oligoglucan phosphorylase activity
